# PD186964

Organism: Homo sapiens
Source: Probes & Drugs

Targets (4):
- CA1 (carbonic anhydrase 1): biochemical pActivity 6.74
- CA2 (carbonic anhydrase 2): biochemical pActivity 7.82
- CA4 (carbonic anhydrase 4): biochemical pActivity 6.79
- CA5A (carbonic anhydrase 5A): biochemical pActivity 7.12
